Organism: Homo sapiens
Source: ChEA3 tissue library, fibroblast
Content: genes co-expressed with the factor in samples of this tissue

Co-expressed genes (300):
C3orf36, KIAA0319, AOC2, SCB-64M4.1, RP11-681L4.1, RIIAD1, MAP1LC3BP1, CH507-42P11.2, LRRC66, CTD-2207O23.12, ASB13, RP1-149A16.16, RPS15AP36, AC104532.2, AC012066.1, AC006987.4, RP11-497H16.8, C1QL3, ZNF663P, RPS15P5, MRPL20P1, BMS1P3, CDCA4P1, RP11-446E9.1, ZNF816-ZNF321P,
GDPD3, RNF113B, IL23A, SPATA2L, CSDC2, TNFSF12-TNFSF13, RP11-1281K21.2, RGS18, ACADS, POLR3KP2, RP11-10A2.1, LIME1, ZNF616, COP1P1, TUBB7P, ALDH4A1, RP11-22B10.3, CYCSP39, MEIG1, SNX18P1Y, PSKH1, ARHGAP39, ATP5F1AP8, RP13-313G19.2, PEX11G,
ENPP7P2, MATN1, DEAF1, NAA60, WRAP73, PKP3, TLR1, CYTH1, BTD, RGL4, PLAAT5, KRT85, DTX4, TIMM9P1, HROB, UQCRHP2, DDI2, TRIM50, GPR39, RP11-434I12.5, SDHCP4, RAB5CP1, PEX12, FAM156B, RP11-570G20.1,
FAM86LP, RP11-574E24.3, STIM1, GUSB, SUPT16HP1, ABHD8, GAREM1, TSSC4, SCX, PLCL2, SPRY1, ATG13, TMEM175, RELB, AL513122.2, ZSCAN20, MTMR11, PIANP, SPR, TPD52L2, ZNF212, RBL2, TMEM255A, REEP6, CREB3,
SLC61A1, DDX49, GALK1, HERC3, MRPS31P4, KCNAB2, CTD-2616J11.11, CRMP1, PAK6, WLS, RHOD, MED26, VSNL1, NTN3, UBALD1, ARMC7, RPSAP69, RP13-512J5.1, RP13-401N8.3, USP21, UBE2F-SCLY, CKLF-CMTM1, SUMF1, AC092835.2, PRKAG1,
CATSPER1, CCDC106, IP6K1, TNXA, EML3, WNT4, AZGP1, ZNF607, CFAP141, BTF3L4P3, SLC1A1, AFG2B, PRPF6, RP11-15K19.2, WI2-89927D4.1, TBC1D10B, GS1-124K5.10, DBNL, PPP1R2P2, HDAC1, INPP5E, TSPAN1, EIF4A2P5, ABHD16A, GIT1,
ELAC2, TMEM129, HSF2BP, FBXW11P1, ARL4A, FANCD2OS, CD99L2, MAML3, RP11-305M3.2, ACBD3, CCDC74B, PITPNM1, LGALS3BP, ZFTRAF1, PDCL3P7, AP000889.1, CRTC2, ZER1, NECAP1, IDUA, AC068533.7, SAXO5, EVI5L, SPAG7, TFIP11,
URM1, ADD1, TBC1D8, CTC-448F2.6, KCTD16, USF2, PEPD, IPO13, LRRC23, GUSBP10, BCAS2P2, TMEM205, KLHL11, IL17RC, PCSK1N, SBF1, FPGS, CPNE1, SGTA, AAMP, FKBP8, RPL23AP10, WDR24, MTARC2, KLC1,
NAXD, ZNF767P, PMS2P6, TMEM178B, CIZ1, VMA22, PLD1, PRXL2B, HRH2, ZNF137P, GRN, CDK16, SHISA4, KIAA0753, RP11-528A10.2, LRP3, PPP1R2P5, ESRRA, LTA, PFKL, KCTD11, PEX5, PCDHGB3, HDAC3, PCDHGA9,
INKA1, AC009500.2, HMGXB3, HDAC5, TIGD7, WHRN, PTGES2, NR1D1, ECM1, TXNL4B, ATP6V0A1, ASS1P2, IFT46, STAB2, METTL26, TLE1, LRFN4, ARRDC2, CHLSN, LNX1, AMDHD2, TOM1, ASTE1, INTS11, FAM3B,
PZP, CIAPIN1, STK36, DNALI1, TGFBR3L, CDIPT, SPSB3, SLC4A2, ATF2, HPS1, MAZ, APBB1, PPP1R36, FBXW9, TOM1L2, RIC8A, GDI1, VPS26B, HOXA7, HSF1, NPIPB11, ZMAT4, SCAF1, EFEMP2, RP11-397E7.2,
BCL2L1, GALC, RP3-520B18.1, TNFSF12, ARAP1, BBS1, IGSF8, ZBTB4, ZNF862, RP11-347C12.1, DVL1, FAAP100, ZCCHC18, PIK3R1, ZBTB22, ENOX1, PFKM, BCL7B, DNAJC19P5, IRF2BP1, C3orf49, ATP6AP1, FAM234A, EHD1, HLF

Transcription factor: FOXD4 (forkhead box D4)
